Organism: Homo sapiens
Source: ChEA3 tissue library, breast
Content: genes co-expressed with the factor in samples of this tissue

Co-expressed genes (300):
RAB8B, NIN, CSGALNACT2, RP11-330C7.3, AGTPBP1, MORC3, PIKFYVE, FOXN2, TRAF6, WDFY1, ATP11B, TBC1D23, RP11-272L13.4, OTUD4, SETX, CTSS, RLF, SAMD8, NAMPT, OSBPL8, RP11-631M6.3, LTN1, BLTP3B, RP2, JMJD1C,
PHF3, PJA2, SMCHD1, C9orf72, RLIM, FCN1, ZNF644, PDZD8, STK17B, BCL2A1, RAPGEF2, KLHL15, BRWD3, AHR, CTD-2381F24.1, WASHC4, RICTOR, ADAM17, AIF1, BIRC2, ERBIN, CEP170, SERTAD2, DOCK4, MPEG1,
RP1-224A6.8, KCTD9P1, KLF3, NCF2, CRYBG3, AC006946.12, SRGN, RP11-571F15.2, FHIP2A, FUT4, USP25, PELI1, RP1-229K20.5, STX11, UBR2, ZNF451, FNIP1, EPG5, SDCBPP1, NLRP3, LONRF3, AFF4, NUP98, SLC5A3, RP11-925D8.3,
SIRPB1, ZNF699, ARHGAP5, NEK7, ZC3H12C, BNIP2, LYZ, PIK3CG, APC, ACAP2, ZNF106, USP15, LRRC8C, MTND3P12, DPYD, PDHA1P1, MTCO3P23, RP11-668G10.2, FEM1C, KLHL2, CREB1, PKN2, RASA2, APAF1, CYLD,
WAPL, MXD1, MSANTD4, TRIP12, EVI2B, MOB1A, TAB2, RANBP2, ARK2N, EIF4EP1, TREM1, STK4, TLR4, ITCH, LILRB2, PCNX4, CDC42EP3, KLF12, MSN, WDR48, MTND5P32, CD1D, CYBB, RPS20P31, CPEB4,
TEAD1, L3MBTL3, ZNF267, EVI5, RBMS1P1, AQP9, ATP13A3, CUL5, ICE1, MACF1, CTD-2370N5.3, NPAT, TIPARP, YOD1, UBR1, TLR8, MAN2A1, KDM6A, LILRA1, MIB1, RNASE2, EXOC8, ARHGAP42, CFP, SGMS2,
TLR1, CPVL, PANX1, RP11-392O18.2, PIBF1, SRFBP1, MAP4K5, ABL2, ZNF697, USP24, FPR1, GLT1D1, ZBTB34, SMAD5, SH2B3, DDX3X, HCAR3, RBM7, GCNT7, FNDC3B, ARHGEF12, PICALM, LMO2, QKI, DNAJB14,
NRBF2, ZFR, LILRB3, MKLN1, RPL23AP1, TRAPPC8, TMEM170B, C19orf38, STRN, CD2AP, MAP3K2, LCP2, P2RY13, USP12, CHM, VCPIP1, SLC71A1, HIF1A, TUT7, XRN1, BLTP1, WDR44, ADAM10, SMC5, ZFX,
CTBS, DENND4A, TNF, PLAUR, INO80D, SACS, WDFY3, IRAK3, FNDC3A, ARHGAP21, TENT2, PTAR1, CLEC4D, ANKRD13C, RP11-10L12.2, OSBPL11, SLMAP, FAM13B, LRRC25, EVI2A, NPM1P26, PTPRE, ATF2, CLIC4, SERINC1,
PSMD8P1, ANKRD28, THEMIS2, RP11-753B7.2, WDR47, ABC7-481722F1.1, SMARCAD1, RIT1, FRMD6, APPL1, USP9X, ZNF654, UBA6, CEP120, BMP2K, IGLV3-7, IL1RN, OTULIN, LCP1, RIOK3, ZBTB38, HSD17B11, IPMK, RP11-254B13.4, PRKD3,
CHD1, ERRFI1, DNAJC19P5, AHCTF1, HIPK3, SOCS5, FGFR1OP2, CCDC82, NAMPTP1, AL109923.1, RP11-8H2.1, ARHGEF28, SELL, ZZZ3, RNF111, CXCR1, CD55, CLIP4, S100A12, MIER1, RP11-397P13.6, KCTD20, TMF1, SOS2, MCTP1,
VNN2, CDK17, TRIO, RNMT, NAP1L4P1, STAM, USP34, PALS1, FGR, FAM135A, CLEC4A, R3HCC1L, DOCK2, ERCC6L2, ADGRG3, LIG4, CEACAM4, LIPN, SAMSN1, ABHD17B, UBASH3B, PIK3C3, AC013264.1, TMED5, NUP153

Transcription factor: BACH1 (BTB domain and CNC homolog 1)
